Organism: Homo sapiens
Source: miEAA, miRPathDB GO Molecular function mature

microRNAs (10):
hsa-miR-101-3p, hsa-miR-193b-3p, hsa-miR-1301-3p, hsa-miR-92a-3p, hsa-miR-135a-5p, hsa-miR-6824-5p, hsa-miR-6886-5p, hsa-miR-16-5p, hsa-miR-181b-5p, hsa-let-7b-5p

microRNA set: Ran GTPase binding
